Set: GOBP_NUCLEAR_TRANSCRIBED_MRNA_CATABOLIC_PROCESS_NONSENSE_MEDIATED_DECAY
Species: Mus musculus
Database: MSigDB 2026.2.Mm, GO biological process
Description: nuclear-transcribed mRNA catabolic process, nonsense-mediated decay
Exact source: GO:0000184

Members (38):
- A1cf (APOBEC1 complementation factor)
- Apobec1 (apolipoprotein B mRNA editing enzyme, catalytic polypeptide 1)
- Casc3 (exon junction complex subunit)
- Ctif (CBP80/20-dependent translation initiation factor)
- Dcp2 (decapping mRNA 2)
- Dhx34 (DExH-box helicase 34)
- Eif3e (eukaryotic translation initiation factor 3, subunit E)
- Eif4a3 (eukaryotic translation initiation factor 4A3)
- Eif4a3l1 (eukaryotic translation initiation factor 4A3 like 1)
- Eif4a3l2 (eukaryotic translation initiation factor 4A3 like 2)
- Hnrnpab (heterogeneous nuclear ribonucleoprotein A/B)
- Magoh (mago homolog, exon junction complex core component)
- Magohb (mago homolog B, exon junction complex core component)
- Nbas (neuroblastoma amplified sequence)
- Ncbp1 (nuclear cap binding protein subunit 1)
- Ncbp2 (nuclear cap binding protein subunit 2)
- Pabpc1 (poly(A) binding protein, cytoplasmic 1)
- Pnrc2 (proline-rich nuclear receptor coactivator 2)
- Pym1 (PYM homolog 1, exon junction complex associated factor)
- Rbm8a (RNA binding motif protein 8a)
- Rc3h1 (RING CCCH (C3H) domains 1)
- Rnps1 (RNA binding protein with serine rich domain 1)
- Secisbp2 (SECIS binding protein 2)
- Skic2 (SKI2 subunit of superkiller complex)
- Skic3 (SKI3 subunit of superkiller complex)
- Skic8 (SKI8 subunit of superkiller complex)
- Smg1 (SMG1 nonsense mediated mRNA decay associated PI3K related kinase)
- Smg5 (SMG5 nonsense mediated mRNA decay factor)
- Smg6 (SMG6 nonsense mediated mRNA decay factor)
- Smg7 (SMG7 nonsense mediated mRNA decay factor)
- Smg8 (SMG8 nonsense mediated mRNA decay factor)
- Smg9 (SMG9 nonsense mediated mRNA decay factor)
- Syncrip (synaptotagmin binding, cytoplasmic RNA interacting protein)
- Upf1 (UPF1 RNA helicase and ATPase)
- Upf2 (UPF2 regulator of nonsense transcripts homolog (yeast))
- Upf3a (UPF3 regulator of nonsense transcripts homolog A (yeast))
- Upf3b (UPF3 regulator of nonsense transcripts homolog B (yeast))
- Zc3h12a (zinc finger CCCH type containing 12A)
